# BUTORPHANOL

Organism: Homo sapiens
Source: DGIdb

Targets (7):
- CYP2C9 (cytochrome P450 family 2 subfamily C member 9): DTC
- OPRM1 (opioid receptor mu 1): agonist; GuideToPharmacology, TEND, TdgClinicalTrial
- CYP1A2 (cytochrome P450 family 1 subfamily A member 2): DTC
- CYP2C19 (cytochrome P450 family 2 subfamily C member 19): DTC
- OPRD1 (opioid receptor delta 1): TEND, TTD, TdgClinicalTrial
- OPRK1 (opioid receptor kappa 1): agonist; GuideToPharmacology, TEND, TdgClinicalTrial
- CYP3A4 (cytochrome P450 family 3 subfamily A member 4): DTC
